increased sensitivity to chemical
Schizosaccharomyces pombe, PomBase single-locus phenotype annotations

A phenotype in which cells in a population show decreased resistance to a chemical stimulus. Resistance to a chemical is measured by determining the maximum concentration of the chemical at which a population of cells grow and divide. Typically, cells are deemed sensitive to a chemical if they stop growing (and may die) at a concentration of the chemical that allows wild type cells to grow.

Identifier: FYPO:0002683
Synonyms: sensitive to chemical
Parent terms: is a abnormal cell population growth
Child terms with annotated genes: increased sensitivity to chemical during vegetative growth (3845); sensitive to phlorizin during spore germination (1); sensitive to papuamide B during mating (1); sensitive to myriocin during mating (1); sensitive to caffeine during meiosis II (1); increased sensitivity to chemical in stationary phase (2); decreased vegetative cell population growth after short incubation in hydroxyurea (3)
Further genes annotated only to more specific terms: 3844

Genes whose perturbation gives this phenotype (3):
- bgs3 (cell wall 1,3-beta-glucan synthase catalytic subunit Bgs3): bgs3-1 (amino_acid_mutation, Not assayed or wild type, cell growth assay) PMID:42786154
- ghs2 (glucosidase): ghs2-2 (amino_acid_mutation, Not assayed or wild type, cell growth assay) PMID:42786154
- rad51 (RecA family recombinase RAD51): rad51delta (deletion, cell growth assay) PMID:27687866
